GW680903X
Homo sapiens, Probes & Drugs

Targets (11):
- SMC4 (structural maintenance of chromosomes 4): inhibitor; biochemical pActivity 5.72
- MAP2K1 (mitogen-activated protein kinase kinase 1): inhibitor; biochemical pActivity 5.64
- DDR2 (discoidin domain receptor tyrosine kinase 2): inhibitor; biochemical pActivity 6.39
- PIK3CD (phosphatidylinositol-4,5-bisphosphate 3-kinase catalytic subunit delta): inhibitor; biochemical pActivity 6.98
- TEK (TEK receptor tyrosine kinase): biochemical pActivity 5.27
- RIOK2 (RIO kinase 2): inhibitor; biochemical pActivity 5.75
- PIK3C3 (phosphatidylinositol 3-kinase catalytic subunit type 3): inhibitor; biochemical pActivity 5.82
- FLT3 (fms related receptor tyrosine kinase 3): inhibitor; biochemical pActivity 6.15
- NQO1 (NAD(P)H quinone dehydrogenase 1): inhibitor; biochemical pActivity 5.69
- KDR (kinase insert domain receptor): biochemical pActivity 7.8
- DDR1 (discoidin domain receptor tyrosine kinase 1): inhibitor; biochemical pActivity 6.59
